Organism: Drosophila melanogaster
Source: Gene Ontology annotations
Aspect: biological process
Evidence codes: IEA electronic annotation

Genes annotated directly: involved in, IEA (8):
- CG10467 (uncharacterized protein)
- CG32444 (uncharacterized protein)
- CG32445 (uncharacterized protein)
- CG4988 (uncharacterized protein)
- fbp (fructose-1,6-bisphosphatase)
- Hex-A (Hexokinase A)
- Hex-C (Hexokinase C)
- Hex-t2 (Hexokinase testis 2)

Further genes annotated to more specific terms (65):
Akr1B, Ald1, alpha-Man-IIa, alpha-Man-IIb, aralar1, CG10638, CG10748, CG10749, CG10996, CG12171, CG12289, CG31546, CG31548, CG31549, CG3552, CG3699, CG6650, CG7059, CG7140, CG7322, CG7328, CG7335, CG7551, CG9008, CG9010,
CG9961, Dic1, Ect3, Eno, Fuca, G6P, Gal, Gale, Galk, Galt, Gapdh1, Gapdh2, Gld, Got1, LManI, LManII, LManIII, LManIV, LManV, LManVI, Mdh1, Mdh2, MFS16, Mpi, PCB,
Pepck1, Pepck2, Pfk, Pgi, Pgk, Pglym78, Pglym87, Pgm1, PhKgamma, Pmm2, PyK, Sodh1, Sodh2, Tpi, Zw

GO term: hexose metabolic process
The chemical reactions and pathways involving a hexose, any monosaccharide with a chain of six carbon atoms in the molecule.
Identifier: GO:0019318
Synonyms: hexose metabolism
Parent terms: is a monosaccharide metabolic process
Child terms with annotated genes: fructose metabolic process (9); fucose metabolic process (6); glucose metabolic process (39); galactose metabolic process (12); mannose metabolic process (10); hexose biosynthetic process (29); hexose catabolic process (32)
